GO term: 1-phosphatidylinositol-3-phosphate 5-kinase activity
Species: Drosophila melanogaster
Database: Gene Ontology annotations
Description: Catalysis of the reaction: a 1-phosphatidyl-1D-myo-inositol 3-phosphate + ATP = a 1-phosphatidyl-1D-myo-inositol 3,5-bisphosphate + ADP + H+.
Identifier: GO:0000285
Synonyms: phosphatidylinositol-3-phosphate 5-kinase activity
Parent terms: is a phosphatidylinositol kinase activity
Aspect: molecular function
Evidence codes: IBA biological aspect of ancestor; IDA direct assay; IEA electronic annotation; IMP mutant phenotype

Genes annotated directly (1):
- fab1 (fab1 kinase): enables, IMP PMID:16837550; IDA PMID:37316298; IEA; IBA
